Transcription factor: ZNF781 (zinc finger protein 781 (pseudogene))
Species: Homo sapiens
Database: ChEA3 tissue library, colon
Content: genes co-expressed with the factor in samples of this tissue

Co-expressed genes (300):
TRIM60P17, VN1R53P, BRD7P1, RP11-132J14.3, CYP4Z1, ARMS2, C1DP5, C10orf67, RPS3AP14, RP11-139G7.1, RP11-379B18.1, AC022153.1, AC092646.2, POTEH, NIFKP1, SDAD1P3, OR10T2, FRG2, C1orf141, RP11-115A15.4, TAAR5, IFNWP18, LRRC37A14P, RP11-429P7.1, OR9K1P,
ARL2BPP7, RORB, RP11-138H8.4, BRINP2, TBX5, KLHL10, WDR95P, DYTN, CYCSP26, GUCA1C, RP11-545E8.1, AC019178.3, XXBAC-BPG13B8.11, OR4N3P, RFC5P1, ELOCP3, RP11-185O21.1, RP11-776K3.1, PRAMEF35P, CTD-3107M8.2, VRTN, OR4A12P, MTND1P28, RP11-448N11.2, OR4C50P,
RFPL4AP3, ELOCP24, OR2D2, FRG2IP, DDX53, FMO10P, RP11-39H3.1, KIF4CP, C5orf47, ZNF300P1, OR4D10, OR4A18P, DPPA2P2, SERPINB10, ARF4P2, RP1-32I10.11, OR8J1, ZNF529, TGM5, RP5-891H21.5, RPL21P71, TRIM64B, PRAMEF14, RP11-286H14.2, CTD-2613O8.1,
RPS3AP24, RP11-1217F2.17, RP5-964H19.4, RP11-380I10.2, ZNF559, RP4-725K1.1, CTBP2P1, SAMD7, RP11-1057N3.2, RP13-685P2.8, AMY1A, RPS12P10, RP11-95P2.4, MTND5P6, LPCAT2BP, RP11-480D4.4, C1orf87, TRAV7, PIEZO1P2, OR1M4P, OR4D11, BNIP3P36, RP11-118B18.3, RP11-522B15.1, SNRPGP20,
AC009313.2, RP11-189G24.2, RP11-304C16.3, RPL21P133, DMP1, OR1J1, RP1-321E8.4, SGO1P2, RP1-60G11.1, RP11-993B23.1, CIMIP7, CLNS1AP1, AC112220.2, GRM1, RP4-728D4.3, PLSCR5, DYDC2, DNAJB7, AC114755.5, BPIFA3, RP11-15E1.6, CTD-2128F4.1, NANOGNBP2, LRTM3, CCNHP1,
AP000648.6, FAM217A, RP11-718B12.5, OR5H7P, RP11-544H14.1, NEK4P3, AC002984.2, ZPBP2, SNURFL, FAM177A1P1, RP11-1394O16.1, PRAMEF22, ZNF534, OR10T1P, RP11-795A2.3, CYP2G2P, RP11-540B6.2, NBEAP1, BPIFA4P, OR13C2, ICE2P1, ADAM3B, RNF17, KATNBL1P1, RP11-218D6.3,
OR11J2P, RPL31P54, ETF1P3, FAM90A28P, RP11-626I20.2, CXADRP2, AC066615.1, RP11-252O18.3, TVP23BP1, TP63, RPSAP22, ACTR6P1, PNLIP, AC008810.1, AL135745.1, AC011242.5, DYNAP, RP3-474G15.1, TPRXL, RP11-59K5.1, EEF1A1P40, OR2U1P, VN2R1P, RP11-405F3.2, GLYATL1B,
LCE6A, DUX4L35, WHAMMP3, RP11-481N16.1, TMEM202, LUZP4P1, RP11-542E6.3, BMPR1B, RP13-52K8.1, RP11-204M4.1, RP11-580P21.1, RP11-1E11.1, RPL7P55, CTD-2299I21.1, RP11-757C15.4, RP11-196D18.2, AC013474.4, ZNF530, MYL1, RP11-299A16.1, RP11-72M10.7, C12orf42, MTND4P6, ARMC8P1, SNTN,
CUL1P1, DPPA3P2, CCDC190, USP32P1, FRG2HP, C11orf98P1, CTD-3018O17.6, CYP46A1, NLGN1, CNGB1, RP11-289E15.1, ZNF660, RP11-432M8.10, OR5BL1P, HMGB1P25, RP11-179G8.1, BSND, MTND5P8, RP11-15D14.2, EDDM3A, FAM186A, XKR5, RPL23AP80, RP11-266L9.1, RP11-235D19.4,
RP3-399J4.4, RP11-678L1.1, RPL34P3, TRIM51FP, CFL1P1, MTND1P2, BEND6, RAX2, OR2H1, BNIP3P30, RPS3AP17, GCSHP2, OR8B5P, RP11-357G3.2, SYT6, RP11-8H2.1, RPL35AP33, HSPE1P9, GBP6, CTD-2542C24.3, RP11-203I16.7, RP3-419C19.3, NXNL2, RP11-19N8.2, IFNWP5,
RPS12P31, CH17-13I23.1, OR9Q1, RP11-109G23.1, SCRG1, CHCHD2P5, ALMS1P1, CTC-457E21.4, OR8H2, NRBF2P2, IFNA6, HSD3BP3, ALDH7A1P1, RP11-467M13.3, DUXA, NEK2P2, HYAL6P, OR11A1, DUX4L31, PRAMEF10, OR7E18P, CTD-2119L1.1, OR4F4, VENTXP7, RPL7AP69,
NLRP5, COPS8P3, ZNF599, RP11-162I7.2, CGA, GJE1, CTC-412M14.5, TCP11X3P, PSMA6P3, RP11-313I2.7, CXXC1P1, FCF1P6, RPL17P35, SPZ1, TRAPPC3L, OR4K2, DDX10P1, CTD-3233P19.8, HSP90AB7P, SSX14P, SPATA31A1, KCTD8, ANKRD20A10P, RP11-402G3.6, CHCT1
